Organism: Mus musculus
Source: Mouse Genome Informatics, Mammalian Phenotype annotations of single-gene genotypes

Genes whose perturbation gives this phenotype (5):
- Pltp (phospholipid transfer protein): Pltp<tm1Jia>/Pltp<tm1Jia> PMID:21514421
- eyl2: eyl2/eyl2 PMID:16332269
- Fign (fidgetin): Fign<fi>/Fign<fi>
- Cm (coloboma deletion region): Cm/+ PMID:7283170
- Serpinc1 (serine (or cysteine) peptidase inhibitor, clade C (antithrombin), member 1): Serpinc1<tm1Dwr>/Serpinc1<tm1Dwr> PMID:14592998

Phenotype: cornea perforation
a puncture or hole through the cornea stroma resulting from various diseases or trauma
Identifier: MP:0031432
Synonyms: corneal perforation; corneal perforations; perforated cornea; perforated corneas
Parent terms: is a abnormal cornea morphology
